Organism: Homo sapiens
Source: Harmonizome dataset Rummagene Transcription Factor Associations 2026
Set type: transcription factor
Association: gene-transcription factor associations from automated text-mining of biomedical literature
Measurement: association by text-mining

Genes (91):
- ADAM15 (ADAM metallopeptidase domain 15)
- ADD1 (adducin 1)
- ADORA2B (adenosine A2b receptor)
- ANTKMT (adenine nucleotide translocase lysine methyltransferase)
- APLP1 (amyloid beta precursor like protein 1)
- ARRB1 (arrestin beta 1)
- ATN1 (atrophin 1)
- ATP6V0A1 (ATPase H+ transporting V0 subunit a1)
- ATP6V1B2 (ATPase H+ transporting V1 subunit B2)
- BEX1 (brain expressed X-linked 1)
- BRAP (BRCA1 associated protein)
- CA10 (carbonic anhydrase 10 (inactive))
- CALM1 (calmodulin 1)
- CAMKV (CaM kinase like vesicle associated)
- CDK5R1 (cyclin dependent kinase 5 regulatory subunit 1)
- CGRRF1 (cell growth regulator with ring finger domain 1)
- CLSTN1 (calsyntenin 1)
- CRAT (carnitine O-acetyltransferase)
- CRH (corticotropin releasing hormone)
- CRIP2 (cysteine rich protein 2)
- DHPS (deoxyhypusine synthase)
- DNM3 (dynamin 3)
- DYRK1A (dual specificity tyrosine phosphorylation regulated kinase 1A)
- EGR3 (early growth response 3)
- FBXL15 (F-box and leucine rich repeat protein 15)
- GAS6 (growth arrest specific 6)
- GDAP1L1 (ganglioside induced differentiation associated protein 1 like 1)
- GGA1 (golgi associated, gamma adaptin ear containing, ARF binding protein 1)
- GPR6 (G protein-coupled receptor 6)
- GRM8 (glutamate metabotropic receptor 8)
- HPCA (hippocalcin)
- HRH3 (histamine receptor H3)
- HTR5A (5-hydroxytryptamine receptor 5A)
- IBA57 (iron-sulfur cluster assembly factor IBA57)
- INA (internexin neuronal intermediate filament protein alpha)
- ISCU (iron-sulfur cluster assembly enzyme)
- KCNK12 (potassium two pore domain channel subfamily K member 12)
- KLHL26 (kelch like family member 26)
- L1CAM (L1 cell adhesion molecule)
- LRRC75B (leucine rich repeat containing 75B)
- LRRK1 (leucine rich repeat kinase 1)
- MAPK11 (mitogen-activated protein kinase 11)
- MAPK8IP1 (mitogen-activated protein kinase 8 interacting protein 1)
- MMP24 (matrix metallopeptidase 24)
- MTHFD2L (methylenetetrahydrofolate dehydrogenase (NADP+ dependent) 2 like)
- MYRF (myelin regulatory factor)
- NEFH (neurofilament heavy chain)
- NOX5 (NADPH oxidase 5)
- NRXN2 (neurexin 2)
- NTRK1 (neurotrophic receptor tyrosine kinase 1)
- OPRL1 (opioid related nociceptin receptor 1)
- P2RX1 (purinergic receptor P2X 1)
- PAQR4 (progestin and adipoQ receptor family member 4)
- PCNT (pericentrin)
- PDP1 (pyruvate dehydrogenase phosphatase catalytic subunit 1)
- PIM2 (Pim-2 proto-oncogene, serine/threonine kinase)
- PIP4K2B (phosphatidylinositol-5-phosphate 4-kinase type 2 beta)
- PISD (phosphatidylserine decarboxylase)
- PLEKHB2 (pleckstrin homology domain containing B2)
- PPA1 (inorganic pyrophosphatase 1)
- PSD (pleckstrin and Sec7 domain containing)
- PTPA (protein phosphatase 2 phosphatase activator)
- PTPRN (protein tyrosine phosphatase receptor type N)
- RNF11 (ring finger protein 11)
- RPH3A (rabphilin 3A)
- RPS6KA4 (ribosomal protein S6 kinase A4)
- RUNDC3A (RUN domain containing 3A)
- SART3 (spliceosome associated factor 3, U4/U6 recycling protein)
- SCAMP5 (secretory carrier membrane protein 5)
- SEC14L5 (SEC14 like lipid binding 5)
- SEMA3F (semaphorin 3F)
- SIRT3 (sirtuin 3)
- SLC12A5 (solute carrier family 12 member 5)
- SLC49A3 (solute carrier family 49 member 3)
- SLC6A12 (solute carrier family 6 member 12)
- SLC8A2 (solute carrier family 8 member A2)
- SST (somatostatin)
- STIM1 (stromal interaction molecule 1)
- STMN3 (stathmin 3)
- SYP (synaptophysin)
- TECPR2 (tectonin beta-propeller repeat containing 2)
- THEM6 (thioesterase superfamily member 6)
- TMEM53 (transmembrane protein 53)
- TMEM9B (TMEM9 domain family member B)
- TRAP1 (TNF receptor associated protein 1)
- VGF (VGF nerve growth factor inducible)
- WDR82 (WD repeat domain 82)
- WNT10B (Wnt family member 10B)
- ZNF335 (zinc finger protein 335)
- ZNF646 (zinc finger protein 646)
- ZNF668 (zinc finger protein 668)

Gene set: PMC3435504-msb201237-s2.xls-Supp_Table_4c-REST_REST
Study: PMC3435504
